Pathway: Thonzylamine H1-Antihistamine Action
Species: Homo sapiens
Database: PathWhiz, Enrichment Map gene sets
Identifier: PW059696

Genes (8):
GNAQ, GNB1, GNG2, HRH1, ITPR1, NFKB1, PLCB1, PRKCB
